Organism: Homo sapiens
Source: Enrichr library Rare Diseases AutoRIF Gene Lists
Set type: genes associated with a disease
Resource: https://amp.pharm.mssm.edu/geneshot/

Genes (116):
- ABO (ABO, alpha 1-3-N-acetylgalactosaminyltransferase and alpha 1-3-galactosyltransferase)
- ADAMTS13 (ADAM metallopeptidase with thrombospondin type 1 motif 13)
- ADM (adrenomedullin)
- AGA (aspartylglucosaminidase)
- ANG (angiogenin)
- APP (amyloid beta precursor protein)
- ARC (activity regulated cytoskeleton associated protein)
- BAD (BCL2 associated agonist of cell death)
- BCR (BCR activator of RhoGEF and GTPase)
- BID (BH3 interacting domain death agonist)
- C3 (complement C3)
- C6 (complement C6)
- CAD (carbamoyl-phosphate synthetase 2, aspartate transcarbamylase, and dihydroorotase)
- CASP1 (caspase 1)
- CASP3 (caspase 3)
- CCL2 (C-C motif chemokine ligand 2)
- CCL3 (C-C motif chemokine ligand 3)
- CCL4 (C-C motif chemokine ligand 4)
- CCL5 (C-C motif chemokine ligand 5)
- CCR5 (C-C motif chemokine receptor 5)
- CD14 (CD14 molecule)
- CD163 (CD163 molecule)
- CD209 (CD209 molecule)
- CD27 (CD27 molecule)
- CD38 (CD38 molecule)
- CD4 (CD4 molecule)
- CD40 (CD40 molecule)
- CD63 (CD63 molecule)
- CHIA (chitinase acidic)
- CIC (capicua transcriptional repressor)
- CLEC5A (C-type lectin domain containing 5A)
- CRP (C-reactive protein)
- CXCL10 (C-X-C motif chemokine ligand 10)
- CXCR3 (C-X-C motif chemokine receptor 3)
- DDT (D-dopachrome tautomerase)
- DROSHA (drosha ribonuclease III)
- EHF (ETS homologous factor)
- FAS (Fas cell surface death receptor)
- FST (follistatin)
- FURIN (furin, paired basic amino acid cleaving enzyme)
- GAL (galanin and GMAP prepropeptide)
- GALE (UDP-galactose-4-epimerase)
- GAN (gigaxonin)
- GP2 (glycoprotein 2)
- GPI (glucose-6-phosphate isomerase)
- HLA-A (major histocompatibility complex, class I, A)
- HLA-B (major histocompatibility complex, class I, B)
- HLA-DRB1 (major histocompatibility complex, class II, DR beta 1)
- HP (haptoglobin)
- ICAM1 (intercellular adhesion molecule 1)
- ICAM3 (intercellular adhesion molecule 3)
- IDS (iduronate 2-sulfatase)
- IFIH1 (interferon induced with helicase C domain 1)
- IFNAR1 (interferon alpha and beta receptor subunit 1)
- IFNG (interferon gamma)
- IL10 (interleukin 10)
- IL18 (interleukin 18)
- IL1B (interleukin 1 beta)
- IL1RN (interleukin 1 receptor antagonist)
- IL4 (interleukin 4)
- IL6 (interleukin 6)
- IRF3 (interferon regulatory factor 3)
- IRF7 (interferon regulatory factor 7)
- ISG15 (ISG15 ubiquitin like modifier)
- ITCH (itchy E3 ubiquitin protein ligase)
- KARS1 (lysyl-tRNA synthetase 1)
- KDR (kinase insert domain receptor)
- KEAP1 (kelch like ECH associated protein 1)
- KIT (KIT proto-oncogene, receptor tyrosine kinase)
- KY (kyphoscoliosis peptidase)
- LAMP1 (lysosome associated membrane protein 1)
- LUM (lumican)
- MAK (male germ cell associated kinase)
- MAL (mal, T cell differentiation protein (MAL blood group))
- MALL (mal, T cell differentiation protein like)
- MARCO (macrophage receptor with collagenous structure)
- MAVS (mitochondrial antiviral signaling protein)
- MICB (MHC class I polypeptide-related sequence B)
- MIF (macrophage migration inhibitory factor)
- MIP (major intrinsic protein of lens fiber)
- MSC (musculin)
- MSN (moesin)
- MYD88 (MYD88 innate immune signal transduction adaptor)
- NEDD4 (NEDD4 E3 ubiquitin protein ligase)
- NLRP3 (NLR family pyrin domain containing 3)
- NPC1 (NPC intracellular cholesterol transporter 1)
- NPS (neuropeptide S)
- OAS1 (2'-5'-oligoadenylate synthetase 1)
- PLCE1 (phospholipase C epsilon 1)
- POLE (DNA polymerase epsilon, catalytic subunit)
- POR (cytochrome p450 oxidoreductase)
- PREP (prolyl endopeptidase)
- PRNT (prion locus lncRNA, testis expressed)
- RAN (RAN, member RAS oncogene family)
- REN (renin)
- RHO (rhodopsin)
- RIGI (RNA sensor RIG-I)
- SARS1 (seryl-tRNA synthetase 1)
- SHF (Src homology 2 domain containing F)
- SKI (SKI proto-oncogene)
- SMS (spermine synthase)
- SP4 (Sp4 transcription factor)
- SPR (sepiapterin reductase)
- SRI (sorcin)
- STAR (steroidogenic acute regulatory protein)
- STAT1 (signal transducer and activator of transcription 1)
- STAT2 (signal transducer and activator of transcription 2)
- SYK (spleen associated tyrosine kinase)
- TF (transferrin)
- TLE5 (TLE family member 5, transcriptional modulator)
- TLR3 (toll like receptor 3)
- TLR4 (toll like receptor 4)
- TLR7 (toll like receptor 7)
- TNF (tumor necrosis factor)
- TSG101 (tumor susceptibility 101)
- TTPA (alpha tocopherol transfer protein)

Gene list: Hemorrhagic fever
